Organism: Homo sapiens
Source: Alliance of Genome Resources disease annotations
Evidence codes: IAGP association of genotype and phenotype

Associated genes (3):
- FOXO1 (forkhead box O1): implicated, IAGP
- PAX3 (paired box 3): implicated, IAGP PMID:15313887; IAGP
- PAX7 (paired box 7): implicated, IAGP

Disease: alveolar rhabdomyosarcoma
A form of RHABDOMYOSARCOMA occurring mainly in adolescents and young adults, affecting muscles of the extremities, trunk, orbital region, etc. It is extremely malignant, metastasizing widely at an early stage. Few cures have been achieved and the prognosis is poor. 'Alveolar' refers to its microscopic appearance simulating the cells of the respiratory alveolus. (Holland et al., Cancer Medicine, 3d ed, p2188)
Identifier: DOID:4051
Synonyms: alveolar childhood rhabdomyosarcoma; alveolar rhabdomyosarcomas; FOXO1-RELATED CONDITION; pediatric alveolar rhabdomyosarcoma; rhabdomyosarcoma 2; RMS2
Parent terms: is a rhabdomyosarcoma
